microRNA set: CACNA2D3
Species: Homo sapiens
Database: miEAA, miRTarBase mature

microRNAs (15):
- hsa-miR-1269a
- hsa-miR-1269b
- hsa-miR-18a-3p
- hsa-miR-4529-3p
- hsa-miR-4728-3p
- hsa-miR-5009-5p
- hsa-miR-6074
- hsa-miR-6503-3p
- hsa-miR-6516-3p
- hsa-miR-664a-3p
- hsa-miR-758-5p
- hsa-miR-8058
- hsa-miR-8069
- hsa-miR-8075
- hsa-miR-92a-1-5p
